Organism: Caenorhabditis elegans
Source: WormBase phenotype annotations

Genes whose perturbation gives this phenotype (3):
- crh-1 (CREB homolog crh-1): (allele) WBPaper00041586
- eat-4 (Major facilitator superfamily (MFS) profile domain-containing protein;putative vesicular glutamate transporter eat-4): (allele) WBPaper00005404
- glr-1 (Glutamate receptor 1): (allele) WBPaper00041586

Phenotype: long-term associative memory phenotype
Animals exhibit variations in their recalled and repeated responses to stimuli they are exposed to during learning and memory paradigms over the long term, compared to controls. Long-term associative memory is memory that lasts for hours to days after the associative learning (training) event(s).
Identifier: WBPhenotype:0002568
Synonyms: long-term associative memory abnormal; long-term associative memory variant
Parent terms: is a associative memory phenotype
Child terms with annotated genes: long-term associative olfactory memory phenotype (1)
